# Legionellosis

Organism: Homo sapiens
Source: miEAA, miRPathDB KEGG mature

microRNAs (15):
- hsa-miR-105-5p
- hsa-miR-125b-5p
- hsa-miR-146a-5p
- hsa-miR-146b-5p
- hsa-miR-203a-3p
- hsa-miR-21-5p
- hsa-miR-221-3p
- hsa-miR-26b-5p
- hsa-miR-2861
- hsa-miR-34a-5p
- hsa-miR-449a
- hsa-miR-642b-5p
- hsa-miR-6735-3p
- hsa-miR-6740-5p
- hsa-miR-933
